Gram-negative-bacterium-type cell outer membrane assembly
Escherichia coli K-12, Gene Ontology annotations

The assembly of an outer membrane of the type formed in Gram-negative bacteria. This membrane is enriched in polysaccharide and protein, and the outer leaflet of the membrane contains specific lipopolysaccharide structures.

Identifier: GO:0043165
Parent terms: is a membrane assembly; part of cell envelope organization
Aspect: biological process
Evidence codes: EXP inferred from experiment; IBA biological aspect of ancestor; IDA direct assay; IEA electronic annotation; IGI genetic interaction; IMP mutant phenotype; IPI physical interaction; NAS non-traceable author statement

Genes annotated directly (17):
- lptD (lipopolysaccharide assembly protein LptD): involved in, IMP PMID:16861298; NAS PMID:16861298; IEA
- lptC (lipopolysaccharide transport system protein LptC): involved in, IEA
- lptE (lipopolysaccharide assembly protein LptE): involved in, IMP PMID:16861298; NAS PMID:16861298; IEA; IBA
- bamA (outer membrane protein assembly factor BamA): involved in, IPI with bamC, bamB, bamD PMID:15851030; IDA PMID:20378773; IBA; IEA
- lptF (lipopolysaccharide transport system protein LptF): involved in, IDA PMID:30894744
- lptG (lipopolysaccharide transport system protein LptG): involved in, IDA PMID:30894744
- skp (periplasmic chaperone Skp): acts upstream of or within, EXP PMID:11698367; IDA PMID:12509434; IGI with surA PMID:17908933; IPI with bamA PMID:17908933; 1 more
- lptM (LptD oxidative maturation-associated lipoprotein): involved in, IDA PMID:37821449
- lptB (lipopolysaccharide transport system ATP binding protein LptB): involved in, IDA PMID:30894744
- bamC (outer membrane protein assembly factor BamC): acts upstream of or within, IGI with bamA, bamB, bamD PMID:15851030 | involved in, IDA PMID:20378773; IEA
- bamB (outer membrane protein assembly factor BamB): acts upstream of or within, IMP PMID:15851030; IPI with bamC, bamA, bamD PMID:15851030; IDA PMID:20378773 | involved in, IDA PMID:20378773; IEA
- bamD (outer membrane protein assembly factor BamD): acts upstream of or within, IGI with bamC, bamA, bamB PMID:15851030; IMP PMID:16824102; IDA PMID:20378773 | involved in, IDA PMID:20378773; IEA
- lpxT (lipid A-core phosphotransferase): involved in, IEA
- lptA (lipopolysaccharide transport system protein LptA): involved in, IEA
- surA (chaperone SurA): involved in, IGI with skp PMID:17908933; IMP PMID:8985185; IEA
- bamE (outer membrane protein assembly factor BamE): acts upstream of or within, IMP PMID:17404237; IDA PMID:20378773 | involved in, IDA PMID:20378773; IBA; IEA
- bepA (beta-barrel assembly-enhancing protease): acts upstream of or within, EXP PMID:24003122; IMP PMID:24003122

Complexes and other annotated entities (3):
- BAM complex: involved in, IDA PMID:20378773
- lptBFG LPS ABC transporter complex: involved in, IDA PMID:30894744
- LptDE outer membrane translocon complex: involved in, NAS PMID:16861298
